Organism: Dictyostelium discoideum
Source: Gene Ontology annotations
Aspect: molecular function
Evidence codes: IBA biological aspect of ancestor

Genes annotated directly (1):
- mocs3 (molybdenum cofactor synthesis 3): enables, IBA

GO term: URM1 activating enzyme activity
Catalysis of the activation of the small ubiquitin-related modifier URM1, through the formation of an ATP-dependent high-energy thiolester bond.
Identifier: GO:0042292
Parent terms: is a ubiquitin-like modifier activating enzyme activity
